Set: abnormality of the renal pelvis
Species: Homo sapiens
Database: Harmonizome dataset HPO Gene-Disease Associations
Description: An abnormality of the renal pelvis. (Human Phenotype Ontology, HP_0010944)
Link: http://compbio.charite.de/hpoweb/showterm?id=HP:0010944
Set type: phenotype
Association: gene-phenotype associations by mapping disease genes to disease phenotypes
Measurement: association by data aggregation

Genes (57):
- ATRX (ATRX chromatin remodeler)
- FOXF1 (forkhead box F1)
- CRTAP (cartilage associated protein)
- CHRM3 (cholinergic receptor muscarinic 3)
- SALL4 (spalt like transcription factor 4)
- NBN (nibrin)
- HPSE2 (heparanase 2 (inactive))
- RAD51C (RAD51 paralog C)
- WASHC5 (WASH complex subunit 5)
- RAB23 (RAB23, member RAS oncogene family)
- BRAF (B-Raf proto-oncogene, serine/threonine kinase)
- MASP1 (MBL associated serine protease 1)
- PIGL (phosphatidylinositol glycan anchor biosynthesis class L)
- TBX15 (T-box transcription factor 15)
- SRCAP (Snf2 related CREBBP activator protein)
- DHCR7 (7-dehydrocholesterol reductase)
- RBM10 (RNA binding motif protein 10)
- FGFR2 (fibroblast growth factor receptor 2)
- B3GLCT (beta 3-glucosyltransferase)
- MKKS (MKKS centrosomal shuttling protein)
- ZIC3 (Zic family zinc finger 3)
- CPT2 (carnitine palmitoyltransferase 2)
- HYLS1 (HYLS1 centriolar and ciliogenesis associated)
- SOX17 (SRY-box transcription factor 17)
- ERBB3 (erb-b2 receptor tyrosine kinase 3)
- SOX9 (SRY-box transcription factor 9)
- ATP7A (ATPase copper transporting alpha)
- PEX1 (peroxisomal biogenesis factor 1)
- KAT6B (lysine acetyltransferase 6B)
- CHST14 (carbohydrate sulfotransferase 14)
- G6PC3 (glucose-6-phosphatase catalytic subunit 3)
- ACTG2 (actin gamma 2, smooth muscle)
- LRIG2 (leucine rich repeats and immunoglobulin like domains 2)
- TP63 (tumor protein p63)
- PORCN (porcupine O-acyltransferase)
- FAM20C (FAM20C golgi associated secretory pathway kinase)
- LTBP4 (latent transforming growth factor beta binding protein 4)
- KANSL1 (KAT8 regulatory NSL complex subunit 1)
- SEMA3E (semaphorin 3E)
- NSDHL (NAD(P) dependent 3-beta-hydroxysteroid dehydrogenase NSDHL)
- ROR2 (ROR family WNT receptor 2)
- ARNT2 (aryl hydrocarbon receptor nuclear translocator 2)
- PIGN (phosphatidylinositol glycan anchor biosynthesis class N)
- SETBP1 (SET binding protein 1)
- FLNA (filamin A)
- XDH (xanthine dehydrogenase)
- UBR1 (ubiquitin protein ligase E3 component n-recognin 1)
- STRA6 (signaling receptor and transporter of retinol STRA6)
- WFS1 (wolframin ER transmembrane glycoprotein)
- GPC3 (glypican 3)
- WNT5A (Wnt family member 5A)
- SHH (sonic hedgehog signaling molecule)
- EBP (EBP cholestenol delta-isomerase)
- CHD7 (chromodomain helicase DNA binding protein 7)
- HOXD13 (homeobox D13)
- TBX1 (T-box transcription factor 1)
- CCBE1 (collagen and calcium binding EGF domains 1)
